Gene set: Copula pyramidis, molecular layer
Species: Mus musculus (genes given as human orthologs)
Database: Harmonizome dataset Allen Brain Atlas Adult Mouse Brain Tissue Gene Expression Profiles
Set type: tissue
Association: gene-tissue associations by differential expression of gene across tissues
Measurement: gene expression by in situ hybridization

High expression (1201):
FITM1, ZBTB44, BRMS1, PRDM14, EXOC2, CCNT2, HYLS1, LRRC20, UBN2, PCDHGA9, GOLT1A, ROBO3, HEY2, GABPB2, TAF1C, EHD2, RUNX1T1, MS4A1, RBL2, STK36, KRT5, PLCH2, DNAJC12, HECTD4, PTPRC,
CHD8, KRT39, ZMIZ1, TREML1, PBK, CLCN1, PRR29, RAB21, TMEM151B, PTPN9, SUN1, ANAPC11, BANF1, EXOC3L2, PHACTR4, TMEM225, BATF2, RRP1B, DNM3, CNOT11, CA5B, ARHGDIB, ZNF518A, CBLL1, PSCA,
NFE2L3, CCNI, CFL1, NFE2, VEGFA, VPS9D1, B9D1, PHF8, TCF20, KRT26, CNTN6, PPP2R5B, NDUFB7, ATP6V0D2, KRTAP13-2, SCAF11, BRD10, FBXO24, PIGS, RPRD1B, SNRNP200, FMOD, ADGRE5, IMPDH1, SLC7A8,
ARK2N, PXN, CADM3, KRABD3, RAMP2, PCDHGA8, CRELD2, SIL1, CDKN1B, MRTFB, HTR5A, ADAM2, LOC390937, ATL2, TMEM145, KMT5A, SMARCD2, MLXIP, MTCH2, CCDC171, PAPOLB, PI16, ROR2, ST8SIA2, WNK2,
VPS13B, ITGAL, STK35, ADAMTSL1, USP36, SYDE1, FABP2, ROBO4, ATP2B3, PROP1, NUMB, NAALADL2, PHACTR3, DUSP5, MLLT6, ISX, POP4, PLEKHG6, ATN1, ATXN7, PARP6, FNDC8, KAT6A, GIT2, NR6A1,
QTRT2, NKAIN1, TKFC, FRS2, HERPUD2, SCNM1, KMT2A, ECM2, NUMA1, MTUS2, HIPK3, GLIPR1L2, ALOX5AP, PYCR1, CELF4, MMP25, ST3GAL2, GRIK2, DPF3, PLXNB2, UBASH3B, ZNF687, DIDO1, SKI, TBC1D22B,
KCNN3, PCED1A, CNBP, TEP1, KCNC1, DRC5, TMEM208, ILDR1, NALF1, CDH5, UNK, MAX, CHN2, GLP2R, ABLIM1, KRT40, FGD3, DGKD, CD248, PAN2, PRM3, RNF112, PHF3, KCTD2, FURIN,
PON3, CDH15, NUP188, LIAT1, FNBP1, LOC101929469, CHD7, GPR137C, INTS6, CDCA5, USP6NL, DLL4, ANXA6, TMEM132A, CLCA4, ZNF710, METRN, KCNK6, ESAM, SPOP, SMC3, MLPH, GOLPH3, CDT1, MTG2,
C1orf21, SYNE1, ZNF322, TIPE2, TLX3, SOX14, CASR, NLRP10, CNKSR3, RHOD, GARIN1B, CCPG1, CARD9, SNED1, SAMD8, GRM4, SCRN1, RIMS3, CRY1, STAP2, TCN2, NMNAT2, WDR36, ASPH, LRCH4,
HDAC8, OR1L8, ZKSCAN1, PCDHGA4, CCT8L2, SIX2, TMEM174, ADAM32, PRDM16, TSNAXIP1, MAN2A2, IGF1R, A2M, TFIP11, CRTC1, ZNF605, ZCCHC4, OR4C3, CLEC14A, EFEMP2, CCL11, ATP6V1C1, BEAN1, GFY, KCNJ9,
MIDN, KCTD13, RAI2, CD37, GSKIP, KIT, ETV1, BTG1, NEUROD1, ODF2, MTCL1, APLP2, PNPLA3, LCAT, SESTD1, GLDC, TIMP4, SPHKAP, EIF2AK2, BICRA, PCGF2, ELAVL3, FOXP3, MAPKBP1, TBX4,
KCNT1, SRGAP2, TMEM230, ECE1, MEX3D, DVL3, CD300A, TRAT1, EXPH5, SLC31A1, MAST1, PPP1R14B, SRRM4, NREP, LALBA, GID8, POLR3GL, SELENOS, ANKRD53, GRIK4, TMC8, DOT1L, DUSP10, CHTF8, OR51B6,
DLST, CNPPD1, CFH, ARFGAP1, UBL7, PGPEP1, ALKBH5, KCTD12, IGF2R, ASCC3, PSPC1, EXTL2, NECTIN1, PEX10, GCM1, TXLNB, ZNF12, APPL2, NFIC, TEAD1, WSCD2, TOMM40L, COL1A2, PAGR1, IFFO1,
CDIN1, TAF4B, MMP24, STK11, PLA2G2F, VIM, ACOT2, MORC4, HIF1A, PPP1R10, GSAP, TMEM89, SIK2, ITPRIPL2, MYO10, HEATR5B, THRAP3, ETV4, NFIA, INSM1, SNAI2, ITGB1BP1, RNF182, MPP3, OR1M1,
PCDHGB5, HOXA5, SERINC2, NOBOX, ITCH, LOC100507656, ACR, DMRTC2, PLTP, CBLN1, PPP2R2C, INPP5B, KL, IL16, APLN, CCNA1, CYB5D2, C16orf46, PLEKHD1, GCKR, PHLDB1, SGMS2, GALNT13, FAM107A, SAMD10,
RAB3D, RGL3, SLC6A17, SALL2, SH2B1, SLC16A11, PRR15, HIPK2, RFX4, GRID2, SRCAP, SLC4A4, ACKR1, SLC19A1, MTUS1, KATNB1, RLIG1, TLR5, ST8SIA6, SAP130, TTLL5, PAPPA2, ZRANB1, NHERF1, MAZ,
RAD21, DNMT1, SSC5D, RUSC1, SLC6A1, MYBPC1, NUFIP2, TJP2, PIM1, ERC1, TMEM47, HOPX, GFM2, SRRT, SMARCAL1, CYB561A3, CYTH3, SCX, SETD2, FUNDC2, DAO, H4C16, PMM2, CALB2, KIAA2013,
CHERP, HCFC1R1, SLC22A4, ZNF717, RPH3A, CCL13, PFAS, ANKRD40, SLC1A6, DEF8, KLF3, ARHGAP33, PELP1, PHC2, KHNYN, RO60, H1-0, PWWP2A, ELOVL4, POGK, ATP2A3, SIAH2, CPSF7, SYNDIG1, SRL,
ARAP1, ZNF219, SCYL2, SLC20A2, PITPNM1, RASAL3, EDNRB, RNF19B, SLC16A9, HBP1, LFNG, SGMS1, HEYL, COMMD7, ZNF583, TMEM91, SNRK, SMARCD1, SFXN5, ABCG1, DVL2, GNB5, ALS2, RDH11, ASTN2,
SHLD2, PTGER4, APH1B, STRN3, DNAL4, RIMS2, DDX51, TNFSF12, SLC25A30, TAF9B, JMJD1C, TRIM29, PTPRB, ATF7IP, DGKK, PREX2, P2RX4, DRC7, DDX60, PDE5A, ADISSP, KY, PHLDB2, DIPK2A, STK17B,
SLC9A3, ZIC2, CORO2B, RPS6KA1, GRIN2C, OPRD1, TADA2A, C5orf15, CEP76, GDF10, SAT1, TMEM202, CERK, PAQR6, GBF1, RGS5, ARFRP1, HNRNPU, CBLB, CDC42BPA, PEPD, NWD1, PCP2, HCN4, AQP4,
TIGD5, RNF43, DDX17, CALHM2, CNR1, AK8, GM2A, GNG13, PPDPF, GAREM2, STXBP5L, ARHGEF19, KRT18, TBX10, PIWIL4, GGACT, ACACB, FAM161A, NUP153, B3GALNT2, IGLON5, PPP1R17, COX6B2, ECHDC1, SMIM24,
CASQ2, RIGI, SYNE2, RELN, TEX261, SMG1, SLC25A16, PLA2G4D, THEM5, PTAR1, LGI4, MLEC, HOMER3, DTX1, ALDH7A1, FNDC3B, HEPACAM2, AMELY, PAXBP1, POLR2H, ARSI, TSPAN11, HBEGF, BCL6, RSPO4,
PCDHAC2, WNT3, GNA13, BMPR1A, CPXCR1, SPHK2, CAMKK2, PIEZO1, POLR1B, MTSS1, ATXN7L1, PEX13, ZFP36L1, LHX1, ZIC1, CIZ1, SLC35C1, ICMT, C1QTNF12, KCNN4, PSD2, CYSLTR1, SACK1A, FAM107B, SPRY3,
BCAR1, EFR3A, CEP126, GPAM, HADH, CDC42EP4, EFHB, TMEM243, SYBU, PLPP6, TATDN2, ZNF787, SELENON, BHLHA9, IGFBP2, LAMTOR3, PDIA4, STRA6, NTN3, VGLL3, GPRC5C, PTPRR, LXN, RBM8A, INPP5E,
PHACTR2, SCNN1B, COL18A1, UBTF, BRD9, PSEN2, DOCK9, AIG1, EPHB3, INPP4A, GRIA4, WASF2, ARHGAP31, RILP, TAS2R46, PCBP4, SEC61A1, PTPRZ1, PSME2, ZIC5, TMEM71, TRPC3, MYBPC3, GANAB, CNKSR1,
CEP72, HERC3, DHRS4, HEG1, COL13A1, EN2, ZBTB46, HOXC13, NRM, GOLGA7B, PSMD4, CLTRN, ZNF445, S100A1, SPAST, AVEN, MYOM2, LURAP1, C20orf173, NR1I2, NCOA1, LIN7A, GGH, PKP3, SLC1A3,
ST8SIA5, IFT140, FAM117A, SP6, B3GNT5, PRIMPOL, SHPRH, TXLNA, STAC, TESK1, PNN, NEUROD2, METAP2, FABP12, PCOLCE, SUSD6, ARHGAP26, C6orf136, IBTK, RAB5B, CTSV, CA4, ORAI3, EEF1AKMT1, NEURL1,
PCDHGB2, CBLN3, PRAG1, RFX1, PLXDC1, CYSRT1, GPR37L1, C14orf39, CFAP300, CD177, CBLIF, STRIP2, RNH1, MSN, KNDC1, RUNDC3B, SIKE1, ZNF444, GPR63, NAAA, PTCHD4, CEP85, CHRNG, ZBTB26, FAM78B,
ARL4C, GKN1, DMRTB1, SPEM1, GEMIN7, ACE, CDH22, BRPF1, THOC2, TMEM33, CCNK, EMC7, SERPINH1, SLC27A2, LAPTM4B, CES3, MRPS15, YAE1, RPRD2, PLCB3, TMBIM1, CA12, PHF21A, SEC14L3, FKBP5,
CFAP263, ARHGEF37, FOXP4, ELMOD3, SOS2, COX11, PCSK6, SHOX2, AKT2, LHPP, SERPINB9, CENPP, VAX2, DAP, C1QTNF5, ITGB2, HEPACAM, PIK3R6, TSPAN9, SLC66A2, ANKRD60, KRT27, PLA2G7, SPTY2D1, ETFA,
PPP6R2, ACE2, PPARGC1B, KANK2, PPP1R18, TMEM72, ARHGAP5, FOXH1, YPEL2, H2BC7, IGFBP7, TAS2R39, CRHR1, TRIM3, MPP7, GAL3ST3, PRPF38B, PLAT, MYBL2, CD9, GLUD1, PCDHGC3, TMEM41A, CENPI, RPS6KB2,
LIN28A, PC, ERICH6, TEX2, NTN1, SPATA2L, FOXI2, BRD2, SPARC, TNS3, ATP13A3, HEPH, ZDHHC14, ATP13A4, COL5A1, LAMB1, SPSB1, ZEB1, EOGT, GOPC, BZW2, TEX13A, AFF1, MRPL49, MYF5,
MTO1, ANKRD22, MYO7A, PDCL, NCAPH, COX10, PSIP1, RTP1, KDM5C, CALU, ITGA3, SLC16A6, CEP295NL, NFATC2, IVD, CREG1, HES3, ZNF608, PCYOX1L, SON, FOXR2, GPR108, TCP11X2, PROK2, MYORG,
ADCK2, LGALS3BP, SPMIP3, PLA2G2E, MCC, BRCC3, DCUN1D5, RMDN3, WHRN, INTS11, IL17RE, ZHX2, TMEM135, MFRP, BRF1, NUP107, KCNK5, SLC24A1, MXRA8, CIC, SMOX, C16orf95, RAPGEF4, MYF6, INPP5A,
CDK5R2, MYPOP, FZD4, HPCAL1, ZNF780B, OLR1, SEPTIN3, TMEM109, MLLT1, ETFB, PIGK, FOXK2, DDX6, MNT, ZCCHC8, SAXO5, RAPGEFL1, SEC14L2, BCAR3, SLC26A11, WDR44, FOLR1, ZNF526, SDF2L1, SRI,
DPP6, C4orf51, OCSTAMP, B2M, ITFG2, CXCL14, DMXL1, GATA3, CLIC3, PRPF6, ZNF316, TSACC, TPCN1, CDH18, PRXL2C, SLC25A18, KIF1C, USP28, CXCR3, EPB41L1, FGF7, KRT73, SYVN1, OR52J3, PALM,
CUL3, PTPN21, GPR39, SOD3, SPATC1L, LRIG1, SEPTIN9, WASF1, SVIL, HNRNPLL, ENAM, CAB39L, PTPN13, LRRFIP1, CIRSR, STMN2, MSI1, TOLLIP, RBMX, RYR1, MSX1, ECRG4, ITGB8, REV1, ACSBG1,
CARD6, UBL3, THEM4, DDX46, MPZL1, CLEC16A, CPA2, CD63, CFLAR, ZP1, PDX1, KDM6A, CNOT4, RPGRIP1, CLDN1, ANO6, DEGS1, ACADSB, ULK1, TSLIG3A, HHEX, ALDH2, PTPRM, KIF9, TFAP2B,
GJD4, GSTM5, DBI, CLDND1, RASSF9, LGR4, PODN, SDC3, TPST2, PSORS1C2, UBXN7, TRNAU1AP, KCNQ1, MMP28, ACAA2, KITLG, KRT76, GNAQ, FZD1, PPM1B, INCENP, HTRA3, ZBTB37, WIZ, CNN3,
ERCC4, RBP1, NEK6, TSSK1B, DELE1, SLC13A4, COQ10A, CDK12, ZNF385B, ARMC7, LRRC18, CDH3, SOBP, KCNA6, HOXC5, GDPD1, SYPL1, EML5, SLC25A19, SKIC3, TKT, CITED1, SEMA6D, IRF5, OR1B1,
PAX6, CHRNE, HOXC9, TMEM108, LRRTM3, OPN3, SAXO6, PUM2, TTR, NHSL1, SAXO2, TOR3A, CD200R1L, SLC41A3, UNC5C, DIRAS2, TNC, BGN, CAMK2B, HNRNPL, UPF1, HSD11B1, POLE2, MICAL3, UEVLD,
RCAN3, HIF3A, CDKN2AIP, RASA3, ZC3H6, ITPKB, TCF4, STEAP1, MMP2, ANKS6, CAPN15, ACAP3, LRRC32, ECH1, AP2A1, MNAT1, PHC3, SLC22A8, JUP, CA7, PCDHGB7, PCDHGB6, COL1A1, LINGO3, TLE3,
RFT1, KLF11, EXO5, ERRFI1, IDO1, PAX2, PKLR, COLEC12, MPIG6B, EMC10, ITIH5, STK3, ASIC1, ZNF292, CNPY1, PRMT2IP, MTMR4, CNTFR, SEC16B, PRKG1, CLMP, SNAPC3, FAAP100, MSANTD4, TAFA3,
SLC24A5, SIPA1L1, CDC42EP1, DGKZ, TCOF1, HTRA1, LHX5, KCNIP4, CCDC42, THSD7A, POLR3K, TRAF3IP3, ENDOV, RTEL1, TSHZ1, OR4K2, HSD17B1, POU2AF2, CP, AMER3, PPFIA1, TRIL, PLK5, XYLB, DIPK1B,
SLC2A1, SSTR5, CTDSP1, ELMO3, PHGDH, TLCD3B, TTPAL, C16orf90, TBC1D4, MAPKAPK2, ATP7A, PRICKLE3, TMEM95, ST6GALNAC2, PRR32, VASN, ADAM11, SUMO2, TKTL1, TMEM177, IER3, ITK, LDLRAP1, GALE, CTBP2,
TSPAN15, MRC2, LDAF1, WFDC2, DDA1, PDP2, TNFRSF1A, BLOC1S4, SPATA22, CYP27A1, RPTOR, F2RL3, GHRH, LRRC52, TMEM201, COL4A5, RAB43, CCL3L3, TMEM37, TTLL4, HOXC8, SLC12A3, FOXD4, G6PD, EPS8L1,
LPAR6, RASSF3, TMEM59L, APOOL, XRCC1, ZNF385A, NAT8B, TRPV4, PIEZO2, MRM1, PDCD10, PLA2G5, ACTL9, ATP1B2, ARHGAP20, MEGF10, AIFM3, DYNLT1, IRS2, ITGA2, DLX4, TM6SF1, MOB4, NPR1, DOK1,
STK40

Low expression (406):
RALYL MARCKSL1 FTSJ3 FRAT1 SIDT1 TGFBR1 ATP11B USE1 PLA2G6 DR1 ATL1 BRINP3 COQ7 OR2T8 ALDOB DNAJC21 STX17 NR2C1 GPS1 ARPC1A ZNF280D LTA4H DCT CUL5 B3GALNT1
CMSS1 CLCF1 CYTH2 RTCB NIPAL3 RASAL1 GALNT14 MTMR6 TBC1D13 LRRTM4 C19orf44 HYAL1 RPAP3 ANKRD46 CYB5B EEF1B2 CSNK1E TLR9 MEGF8 ADAM30 KCNT2 HTR1A FANCL NECTIN3 IL18BP
MIS12 HSD17B10 PCDHA5 PTPN11 TRHR GART GSTM3 AARSD1 PTGER2 ATP8B2 KLK9 COMMD10 CHAF1B CCDC28A LRFN2 PPID ALG6 ANKRD61 ATG13 UCHL1 DICER1 FRMD8 SLC38A7 CCDC27 LGALS12
SLC18A3 PI4KA UNC119 ACP7 MOSPD3 IL1RN TGFB1 PTRH2 GDF5 SLC6A7 EPM2AIP1 DHX30 VIPR2 SLX4 PRELID1 NEK7 DUSP19 HIRIP3 RPS6KA2 OPN1LW ZNF365 AGR2 TMEM175 PPP1R14C SULT4A1
PLPP2 CRYL1 CEP170 FGF3 TUBGCP3 OPRM1 GTF2H3 SLFN5 PUS7 CPNE5 XYLT2 EIPR1 RBM6 FAM3C FBXW11 MMP16 NGB CHURC1 DPF1 SPDEF CDH10 CWH43 BCCIP SUPT6H NIN
ZDHHC2 EXOSC2 CDC7 ARPP21 AFAP1L1 RAB6A TEX10 SFXN2 MACO1 USP22 TMPO DYNC2H1 FSTL5 FCF1 TFR2 WDR47 KEAP1 ZNF410 GRAMD1A GIMAP8 PCDHA1 CACNG8 FKBP3 SLC25A51 PRKAR1B
NKAPD1 TIPE3 HBS1L ZNF226 DHRS7C PPP1R9A N4BP2L2 CCNH CD2BP2 MDP1 PLXNA1 AGO1 MEMO1 TBC1D14 REST GPX3 COL24A1 COX15 CSMD3 C4orf33 CNOT1 TTC14 GABPA WDR4 SGSM1
ARHGAP28 PLXNA3 SNAPC1 RDH10 EEIG1 POT1 PSMB4 GALR2 VAMP4 PANK1 KDM4C TOX3 VPS11 UQCRC1 HCRT PYY KTI12 STX1A CPA4 THAP4 LCN6 FMC1 RPL27A FBF1 SOX12
ARNT DEDD LSS SLC22A23 STXBP6 MYCBP2 PSD DCTN3 WRNIP1 OR4Q3 SYN1 ANO2 GFRA3 ANKRD28 RPS11 KLHL20 MAPK8IP3 PSMB5 TRPC4AP SLF1 AVPR1A ANAPC4 ACP6 DOHH ATP6V1E1
KCNK9 KCNA4 CYP2F1 PLAUR EIF2B2 ATP6V0C CBLN2 BCAS3 EVC COL6A2 AMPH KANSL2 DYNC1LI1 YIPF5 DYNLL1 GRN PGAM1 OTOS PIANP STARD3NL TBC1D24 MRPL4 RPS6KL1 SMAP2 PNMA2
NUDCD1 SUMO1 THOC3 CHD1L ETNK1 VSNL1 HAUS6 DPY30 CRABP1 GOLGA7 DBN1 ZFYVE16 RAB27B MARCHF6 TCEA2 PPFIA3 ZNF106 CHD5 PPIA RCHY1 IKZF4 NVL RPS23 SDK1 CACNA2D1
SENP8 CDO1 OR51F2 SLIT3 CHRNA7 GJB4 IBA57 NDUFB9 TOMM20 RERG PTPRN UVRAG UTP15 TACR1 TRMT10C BNIP3L LRP3 PATZ1 PRICKLE2 MGAT4C SFXN3 PRR12 KDM4B EXOSC5 BSCL2
PLEKHM1 MYL4 SGSM2 TP53 CFAP68 AFG1L BMAL2 PAFAH1B2 F8 ELF1 CYP51A1 MB DDX39A MAPK9 CWC25 SWI5 EEF1E1 KAT14 MARCHF5 PLPP7 DNAJC10 ADCK1 RHAG SH3GLB2 NEURL1B
DVL1 WNT8A DYNLRB1 ANKS3 FAM50A CALCB CEBPA MRM3 PDE4B DLX6 PDE1A PIAS4 SLC35A1 SDR39U1 LRRC7 BEND7 PRPF38A HSF4 ALDH1B1 GALNTL6 FAT3 IP6K2 SH3GL3 HK1 RNASE9
ADCY2 FABP5 GADL1 CACNB3 ARMC8 RHBDD2 ZWINT ESPL1 PCDH11X KIFC2 FBXO45 STMN1 GALNT16 SEMA6A GPALPP1 CDC25B GAST UBE2A AP2M1 ROBO1 PLD3 TRIM39 C11orf58 RAMAC TMEM40
ARPC3 CCDC124 ATP6V0B LCTL FBXO22 COA3 TMEM121 AKT1 SLC25A32 GPRASP1 ERH FAM234B TCEAL6 DCSTAMP MVD CRTAC1 CPSF6 CDC5L SHOC2 XRN1 FZD6 EBP POU2AF1 WT1 UFL1
POLB WDR5 UBE2O N4BP1 CDRT4 TRO
